solute:sodium symporter activity (GO:0015370)
Mus musculus, miEAA, GO Annotations indirect mature

microRNAs (16):
mmu-miR-344-3p, mmu-miR-431-5p, mmu-miR-1843a-3p, mmu-miR-3089-5p, mmu-miR-665-3p, mmu-miR-339-5p, mmu-miR-1195, mmu-miR-706, mmu-miR-10a-5p, mmu-miR-804, mmu-miR-3082-5p, mmu-miR-694, mmu-miR-10b-5p, mmu-miR-344c-3p, mmu-miR-669e-5p, mmu-miR-759
